Organism: Xenopus laevis
Source: Gene Ontology annotations
Aspect: biological process
Evidence codes: ISS sequence or structural similarity

Genes annotated directly (1):
- dxo.L (decapping exoribonuclease L homeolog): acts upstream of or within, ISS

GO term: nuclear mRNA surveillance
A process that identifies and degrades defective or aberrant mRNAs within the nucleus.
Identifier: GO:0071028
Synonyms: nuclear aberrant mRNA catabolic process; nuclear mRNA quality control
Parent terms: is a nuclear-transcribed mRNA catabolic process; is a nuclear RNA surveillance
